Transcription factor: BATF (basic leucine zipper ATF-like transcription factor)
Species: Homo sapiens
Database: ChEA3 tissue library, adipose
Content: genes co-expressed with the factor in samples of this tissue

Co-expressed genes (300):
EIF1, VASP, RPS16, SH2D2A, TCN1, RPL28, NLRP6, RBM11, GABRD, MPO, RP3-369A17.6, C6orf118, WFDC9, RP11-169K16.8, CTD-2026G22.1, RNF183, SPEM1, PMF1-BGLAP, PYDC1, RP5-874C20.8, IGLV8-61, AC002985.3, GFRA3, CATSPER3, MAEL,
MROH2B, CPSF4L, NT5C3AP1, GAL3ST1, SPMIP6, ART5, LYLDT1, KRT17P5, EPX, FCN3, RP11-1365D11.1, ZIM2, TSKS, RASAL1, YBX3, C8G, TNNT3, CCNP, VWA2, APOBEC3H, P2RY2, YWHABP2, ALDH3A1, PTPN5, TMIGD3,
GYPA, PRRG2, CFAP61, CHURC1-FNTB, TRPC3, DHX40P1, RBAK-RBAKDN, AQP7P3, RAP1A, RIBC1, TBATA, ABLIM2, CEACAM5, SLC8A3, MTMR14, ARPC4-TTLL3, SDCBP, LYPD3, CXCL13, TYROBP, CANX, STX4, PSME1, AC008074.1, PKIG,
LY75-CD302, CFAP65, ADAMDEC1, AIRE, SH2D4B, RHOA, KIF17, SMIM5, GMDS, LIPT2, NSMCE1, SYS1-DBNDD2, KHK, CD177, INMT-MINDY4, PLEKHA4, PARD6A, IL34, LAMTOR2, LENG1, LOC102724594, APOC3, EBF4, TESC, AC002310.11,
HSF2BP, RHOC, TMEM176B, SNRPD2, ZNF833P, BST2, TLE6, AC074141.1, DLGAP3, S100A6, SPI1, MAP7D1, ZMAT2, RSPO2, CRACDL, ABI3, SPEF1, ATP6V0C, ETV7, SPAG7, LRRC56, SKOR1, CFAP57, CCDC62, SLC37A1,
ABC12-47964100C23.1, TMEM59, NRAP, HAUS8, ZBTB49, SPRY2, NAE1, ZHX1-C8orf76, GEM, TTLL10, MAT2B, MAGOH, RP11-793H13.10, LRRC23, SHLD1, AKAP8, TMEM219, JPH1, BMX, ZNF622, GTF3C6, S100A2, TMEM39B, LAMC3, TSPAN1,
PRPH, GRIK5, IL12RB2, ZDHHC1, SWSAP1, CATSPER2P1, TERF2, SGF29, MYH9, COP1, ZMYND15, FCN2, SCNN1G, RNF122, ILKAP, CD244, TMEM40, ELL3, PCGF2, CCDC47, ZSWIM5, RPGR, RP11-762I7.5, TRAIP, LMTK1,
AURKC, DDRGK1, ALKAL2, MYL6, MIR1199, VIL1, GOLGA8K, PCSK4, CD81, THOC6, PRCC, ATOX1, FXYD6-FXYD2, NCAPH2, PIWIL4, MTCL3, TFPT, WNK3, SAFB, MIER1, AGMO, AK7, TFEB, ADGRF2P, RALBP1,
SERPINF2, ZFP91-CNTF, DNAAF11, DBNL, KIF5A, DGKG, MST1R, ZNF143, CHD4, OVGP1, RP11-343C2.11, RP11-578F21.6, RAD23A, NUBP1, CACNA2D2, COPS6, UROD, MRPL53, NT5M, CD1D, USP39, TAC1, CDKN3, BEND5, WASHC3,
C11orf52, TOP1MT, SHF, TDRD1, CCDC9, CD79B, IFI27, KIF19, CCDC61, ASB9, OIP5, THRAP3, PEX11G, GGT5, SAXO4, SPTA1, PADI4, PPP1R14A, PLB1, CASC3, MACROH2A1, SKAP1, CCDC120, MPP2, PPP2R2A,
SAAL1, WBP2, MTM1, DNAH9, TMEM258, DNTTIP1, PPP1R36, CTD-2583A14.10, ANP32B, NFKB1, ZNF576, CFAP20DC, SLC6A2, MAPKAPK2, TOX3, ADAM15, ADGRB3, MYOZ1, NOS3, ZNF222, CCDC163, COX7A2, PRMT1, ADAMTSL2, FMNL3,
TRAF3IP2, CCDC159, TDRKH, SF3B2, UBE2F, PES1, CLTB, ZNF852, ZNF670, ZNF34, RHPN1, BUD31, ANGPTL5, AC068533.7, DNAJA2, LHPP, REM1, NYAP1, TRNAU1AP, IL32, DHRS13, GFRA2, RTN2, KCNQ4, DBNDD2
